Organism: Homo sapiens
Source: ChEA3, GTEx co-expression library
Content: the 300 genes whose expression follows the factor's most closely across GTEx samples

Co-expressed genes (300):
FEZF1, ZCCHC12, PNMA6F, SLC17A6, DIRAS3, MC3R, CALCR, ADCYAP1, GLRA2, CALY, GSX1, RADX, FNDC9, HAP1, VAT1L, INPP5F, OTP, CNGB1, RAB3C, NAP1L5, LINC01166, NGB, MAGEL2, AIRE, TUBB3,
PRDM12, VWC2L, RTP5, VSTM5, PNMA5, PEG3, B4GAT1, ACHE, TMEM255A, RAB3B, SEZ6L, CXXC4, GLRA1, SNCG, PABPC1L2B, SOX1, SCG2, TMEM35A, CENPVL3, GABRA3, MEAF6, SLC22A17, TACR3, RAB6D, BSX,
GNG4, PABPC1L2A, NEFH, HCRTR2, KLHL1, UCHL1, UNC5D, RLN1, TMEM17, GRIK1, PEG10, ECE2, CHRNA2, TMEFF2, DNER, CBLN4, PCDH19, TMEM114, TMEM130, LRRC55, C22orf42, SMIM17, NPSR1, TMEM196, PNMA2,
MINAR2, PRDM13, NAP1L3, RTL1, ECEL1, LUZP2, ANO7, ZBTB8B, ACP3, SCOC, GPRASP2, SYNGR3, RDH11, PSMD10, VGF, SLC45A3, SOX3, POTEG, RHBDD2, GABRG3, MAP2, SARAF, PODXL2, SMIM10L2B, KLK4,
GAP43, GRM7, POTEH, HACD3, LINC01930, SHISAL2B, LINC02136, GLRA3, BEX4, ATP1A3, LY6H, INA, PNMA8B, BEX1, AGRP, KLKP1, OPRK1, KLK2, B3GAT2, STMN2, HOXB13, SST, TERF2IP, SYT6, OTX2-AS1,
NKX2-4, CD200, NTNG1, CENPVL1, NXPH1, CALB2, CAMK2N2, ACOT7, ELAVL2, SNU13, TSPYL4, TCEAL7, FBLL1, GRIN3A, PITHD1, SLC26A11, SLC6A11, SCN9A, TUBB2A, ANKRD34C, NPY, SORCS3, LINC02525, PCDH11Y, PREPL,
DLX1, FOXB1, LHX5, NKX3-1, KBTBD6, KIF21A, ATP13A2, SGSM1, DNAJC6, SLC10A4, NDN, ERAS, EFNB3, SLC7A14, SCN3A, ATP6V1A, SMIM18, MAGEH1, GPR45, BEX5, MAGEE1, NALF1, PNMA8A, NCAPD3, LINC02133,
PAK3, MC4R, BEX3, PRKACB, GHRH, POTEM, MANEAL, LSAMP-AS1, LINC00237, SLC30A4, APBA1, CPNE4, ZDHHC22, HSBP1, BSCL2, FAM169A, SOX11, NORAD, GET1, PNMA3, SPDEF, CASD1, RFK, TMEM59L, RFPL2,
NHLH2, DMBX1, RND2, HMGCLL1, FOLH1, CELF6, CSMD3, TUBA1A, HS3ST4, NECAP1, STARD3NL, TM2D3, SYT17, CDS2, RALYL, MORN4, TMEM14A, SLC9A6, CADPS, LINC01926, KNCN, RPE65, DACH2, NEXMIF, CCDC184,
MOAP1, SANBR, ATCAY, SEC61A2, ADGRA1, TPM3P9, GNG2, KCNC4, NUDT11, KLK3, BEX2, RUFY3, PHYHIPL, MLLT11, CSMD2, BRINP3, GAD1, MAP2K4, LINC01532, TCEAL6, AMD1, EPB41L1, SYT13, MAGED4, YWHAG,
KIF3A, NDFIP1, MAP9, GABRG2, RAB18, SNX10, KLHDC10, HS6ST2, CNTNAP5, MRFAP1, DYNLL2, TMIE, ARHGAP36, ZNF890P, PGRMC1, PCDH11X, TRO, MESP1, PRKAR1B, PIRT, ATP2C1, LINC01795, LINC01297, LIMK1, SLC6A15,
PCSK1, CLCN6, CREB3L4, EPDR1, GRIN2D, MAGED4B, TUB, NRSN1, TRPC7, USP11, DSCAM, SERINC1, UHMK1, TMEM9, SEZ6L2, DCAF12L2, SVIP, ZNF761, SCAMP1, SV2A, MAP1LC3A, FNDC10, CLUL1, CTXN2, CPNE7

Transcription factor: SOX14 (SRY-box transcription factor 14)
